Organism: Homo sapiens
Source: DisGeNET, all sources
Class: Mental or Behavioral Dysfunction

Score 0.3 or more (29):
ACHE APOD APP BCL2 GRIA1 HMOX1 HTR1A HTR7 IL1B IL1RN MAPT MECP2 NF1 PRKN PDE1B PNOC POR PSEN1 SYP TH TLR4 TRH VEGFA KL SIGMAR1
MICU1 SLC17A7 SLC17A6 CAMKMT

Disease: Adult Learning Disorders
UMLS: C0751262
